Relations of Homo sapiens RBFOX2 in curated interaction databases, through Pathway Commons

RBFOX2 interacts with ADARB1 (BioGRID) [PMID 34133714]; ALG13 (BioGRID) [PMID 34133714]; ANKHD1 (BioGRID) [PMID 34133714]; ANKRD40 (IntAct/BioGRID) [PMID 26186194, 28514442, 33961781]; APC (IntAct/BioGRID) [PMID 26496610]; APH1A (BioGRID) [PMID 21988832]; APOBEC3F (BioGRID) [PMID 33961781]; ARHGAP36 (BioGRID) [PMID 32203420]; ARHGEF16 (BioGRID) [PMID 32203420]; ASXL1 (BioGRID) [PMID 32683582]; ATN1 (IntAct/BioGRID/HPRD) [PMID 16713569]; ATXN1 (IntAct/BioGRID/HPRD) [PMID 16713569, 23275563, 25416956, 32296183]; ATXN1L (IntAct/BioGRID) [PMID 16713569, 32296183]; ATXN2 (IntAct/BioGRID) [PMID 26186194, 28514442, 33961781]; BAG4 (BioGRID) [PMID 34133714]; BCOR (IntAct/BioGRID) [PMID 27505670]; BCS1L (IntAct/BioGRID) [PMID 26186194, 28514442, 33961781]; BMI1 (BioGRID) [PMID 24457600]; BOLL (IntAct/BioGRID) [PMID 25416956, 31515488, 32296183]; BRD7 (IntAct/BioGRID) [PMID 20211142, 30940648]; BTRC (BioGRID) [PMID 36199071]; C1orf131 (BioGRID) [PMID 34133714]; C1orf94 (IntAct/BioGRID) [PMID 25416956]; C9orf78 (BioGRID) [PMID 35241646]; CALD1 (BioGRID) [PMID 34133714].
RBFOX2 interacts with CAMK2A (IntAct/BioGRID) [PMID 32296183]; CAMK2B (IntAct/BioGRID) [PMID 25416956]; CDC7 (BioGRID) [PMID 36736316]; CEP164 (IntAct/BioGRID) [PMID 26638075]; CFTR (IntAct) [PMID 36012204]; CHAF1A (IntAct/BioGRID) [PMID 20211142]; CHERP (IntAct/BioGRID) [PMID 32296183]; CLASP2 (BioGRID) [PMID 30217970]; CLEC16A (BioGRID) [PMID 36538041]; CLNS1A (IntAct/BioGRID) [PMID 26186194, 28514442, 33961781]; COPRS (IntAct/BioGRID) [PMID 26186194, 28514442, 33961781]; CPSF1 (HPRD) [PMID 17289029]; CPSF7 (BioGRID) [PMID 34133714]; CTNNB1 (HPRD) [PMID 17289029]; CUL3 (IntAct/BioGRID) [PMID 21145461, 35563538]; DAB1 (IntAct/BioGRID) [PMID 25416956]; DAZAP2 (IntAct/BioGRID/HPRD) [PMID 16189514, 25416956, 26186194, 28514442, 32296183, 33961781]; DCAF4 (BioGRID) [PMID 37689310]; DDX21 (BioGRID) [PMID 34133714]; DDX5 (IntAct/BioGRID) [PMID 22365833]; DEDD2 (IntAct/BioGRID) [PMID 20211142]; DENND1B (BioGRID) [PMID 34133714]; DMRTB1 (BioGRID/HPRD) [PMID 16189514, 30217970, 34133714]; DNAJB4 (HPRD) [PMID 17289029]; DOCK3 (BioGRID) [PMID 32203420].
RBFOX2 interacts with DPH2 (IntAct/BioGRID) [PMID 26186194, 28514442, 33961781]; DYNC1I2 (BioGRID) [PMID 28718761]; EGLN3 (BioGRID) [PMID 26972000]; EIF4A1 (BioGRID) [PMID 34133714]; EIF4ENIF1 (BioGRID) [PMID 34133714]; EIF4G3 (IntAct/BioGRID) [PMID 26186194, 28514442, 33961781]; ELAVL1 (IntAct/BioGRID) [PMID 19322201, 22365833]; ELAVL2 (IntAct/BioGRID) [PMID 20211142]; ESR1 (IntAct/BioGRID/HPRD) [PMID 11875103]; ESR2 (IntAct/BioGRID/HPRD) [PMID 11875103]; ESRP2 (BioGRID) [PMID 33961781]; FAM120A (BioGRID) [PMID 33961781]; FAM136A (IntAct/BioGRID) [PMID 26186194, 28514442, 33961781]; FAM168B (IntAct/BioGRID) [PMID 32296183]; FARP2 (BioGRID) [PMID 32203420]; FBXO7 (IntAct/BioGRID) [PMID 26186194, 28514442, 33961781]; FNDC3B (IntAct/BioGRID) [PMID 26186194, 28514442, 33961781]; GATA4 (BioGRID) [PMID 35182466]; GATAD1 (BioGRID) [PMID 26841866]; GIMAP4 (BioGRID) [PMID 34133714]; GLIS2 (IntAct/BioGRID/HPRD) [PMID 17289029]; GPATCH8 (IntAct/BioGRID) [PMID 26186194, 28514442, 33961781]; GPSM2 (HPRD) [PMID 17289029]; GTF2A1L (IntAct/BioGRID) [PMID 20211142]; H1-4 (BioGRID) [PMID 34133714].
RBFOX2 interacts with H4C1 (BioGRID) [PMID 30804502]; H4C11 (BioGRID) [PMID 30804502]; H4C12 (BioGRID) [PMID 30804502]; H4C13 (BioGRID) [PMID 30804502]; H4C14 (BioGRID) [PMID 30804502]; H4C15 (BioGRID) [PMID 30804502]; H4C16 (BioGRID) [PMID 30804502]; H4C2 (BioGRID) [PMID 30804502]; H4C3 (BioGRID) [PMID 30804502]; H4C4 (BioGRID) [PMID 30804502]; H4C5 (BioGRID) [PMID 30804502]; H4C6 (BioGRID) [PMID 30804502]; H4C8 (BioGRID) [PMID 30804502]; H4C9 (BioGRID) [PMID 30804502]; HELZ (IntAct/BioGRID) [PMID 26186194, 28514442, 33961781]; HMGA1 (IntAct/BioGRID) [PMID 30021884, 34133714]; HNRNPA1 (BioGRID) [PMID 34079125]; HNRNPAB (IntAct/BioGRID) [PMID 20211142]; HNRNPF (IntAct/BioGRID) [PMID 22365833, 25416956, 32296183]; HNRNPH1 (IntAct/BioGRID) [PMID 26760575, 32296183]; HNRNPH2 (IntAct/BioGRID) [PMID 22365833]; HNRNPK (IntAct/BioGRID) [PMID 22365833]; HNRNPL (BioGRID) [PMID 28611215]; HOXA5 (BioGRID) [PMID 26186194]; HTT (IntAct) [PMID 32814053].
RBFOX2 interacts with JMJD4 (IntAct/BioGRID) [PMID 26186194, 28514442, 33961781]; KHDRBS1 (IntAct/BioGRID) [PMID 22365833]; KHDRBS2 (BioGRID) [PMID 34133714]; KIF20A (BioGRID) [PMID 31586073, 34133714]; KLC1 (IntAct) [PMID 26496610]; KRT31 (BioGRID) [PMID 34133714]; KRTAP6-2 (IntAct/BioGRID) [PMID 32296183]; LARP4B (BioGRID) [PMID 26186194]; LIN28A (IntAct) [PMID 34816099]; LMNA (BioGRID) [PMID 34133714]; LSM5 (BioGRID) [PMID 34133714]; MAGED1 (IntAct/BioGRID) [PMID 25416956, 32296183]; MAPK1IP1L (IntAct/BioGRID) [PMID 25416956]; MATR3 (IntAct/BioGRID) [PMID 26496610]; MBNL1 (IntAct/BioGRID) [PMID 26186194, 28514442, 34133714]; MECOM (BioGRID) [PMID 30462309]; MED7 (IntAct/BioGRID) [PMID 20211142]; MIR1-1 (BioGRID) [PMID 28431233]; MIR106A (BioGRID) [PMID 28431233]; MIR107 (BioGRID) [PMID 28431233]; MIR10B (BioGRID) [PMID 28431233]; MIR122 (BioGRID) [PMID 28431233]; MIR128-1 (BioGRID) [PMID 28431233]; MIR128-2 (BioGRID) [PMID 28431233]; MIR138-2 (BioGRID) [PMID 28431233].
RBFOX2 interacts with MIR140 (BioGRID) [PMID 28431233]; MIR141 (BioGRID) [PMID 28431233]; MIR143 (BioGRID) [PMID 28431233]; MIR155 (BioGRID) [PMID 28431233]; MIR15B (BioGRID) [PMID 28431233]; MIR16-1 (BioGRID) [PMID 28431233]; MIR16-2 (BioGRID) [PMID 28431233]; MIR17 (BioGRID) [PMID 28431233]; MIR18A (BioGRID) [PMID 28431233]; MIR18B (BioGRID) [PMID 28431233]; MIR199A1 (BioGRID) [PMID 28431233]; MIR199A2 (BioGRID) [PMID 28431233]; MIR19A (BioGRID) [PMID 28431233]; MIR19B1 (BioGRID) [PMID 28431233]; MIR19B2 (BioGRID) [PMID 28431233]; MIR200A (BioGRID) [PMID 28431233]; MIR200B (BioGRID) [PMID 28431233]; MIR200C (BioGRID) [PMID 28431233]; MIR205 (BioGRID) [PMID 28431233]; MIR206 (BioGRID) [PMID 28431233]; MIR20B (BioGRID) [PMID 28431233]; MIR21 (BioGRID) [PMID 28431233]; MIR214 (BioGRID) [PMID 28431233]; MIR221 (BioGRID) [PMID 28431233]; MIR222 (BioGRID) [PMID 28431233].
RBFOX2 interacts with MIR25 (BioGRID) [PMID 28431233]; MIR29A (BioGRID) [PMID 28431233]; MIR29B1 (BioGRID) [PMID 28431233]; MIR29C (BioGRID) [PMID 28431233]; MIR31 (BioGRID) [PMID 28431233]; MIR34A (BioGRID) [PMID 28431233]; MIR34B (BioGRID) [PMID 28431233]; MIR34C (BioGRID) [PMID 28431233]; MIR363 (BioGRID) [PMID 28431233]; MIR429 (BioGRID) [PMID 28431233]; MIR451A (BioGRID) [PMID 28431233]; MIR9-1 (BioGRID) [PMID 28431233]; MIR9-2 (BioGRID) [PMID 28431233]; MIR9-3 (BioGRID) [PMID 28431233]; MIR93 (BioGRID) [PMID 28431233]; MIRLET7A1 (BioGRID) [PMID 28431233]; MIRLET7A3 (BioGRID) [PMID 28431233]; MIRLET7B (BioGRID) [PMID 28431233]; MIRLET7C (BioGRID) [PMID 28431233]; MIRLET7E (BioGRID) [PMID 28431233]; MIRLET7F1 (BioGRID) [PMID 28431233]; MIRLET7F2 (BioGRID) [PMID 28431233]; MIRLET7G (BioGRID) [PMID 28431233]; MIRLET7I (BioGRID) [PMID 28431233]; MRPL4 (BioGRID) [PMID 34133714].
RBFOX2 interacts with MSI1 (BioGRID) [PMID 33961781]; MSI2 (IntAct/BioGRID) [PMID 26186194, 28514442, 34133714]; MTG1 (BioGRID) [PMID 34133714]; MYC (IntAct/BioGRID) [PMID 21150319, 35013218]; MYCN (BioGRID) [PMID 35013218]; MYO1C (BioGRID) [PMID 34133714]; NAF1 (IntAct/BioGRID) [PMID 25416956]; NCBP1 (IntAct) [PMID 32960270]; NET1 (BioGRID) [PMID 32203420]; NLGN3 (IntAct/BioGRID) [PMID 21653829]; NOL8 (BioGRID) [PMID 34133714]; NR2E3 (IntAct/BioGRID) [PMID 20211142]; NR3C1 (BioGRID) [PMID 28611094]; NTRK1 (BioGRID) [PMID 25921289]; NXF1 (BioGRID) [PMID 34133714]; OGT (BioGRID) [PMID 32994395]; OTUD4 (BioGRID) [PMID 26186194]; OXER1 (IntAct/BioGRID) [PMID 32296183]; PA2G4 (BioGRID) [PMID 34133714]; PARL (IntAct/BioGRID) [PMID 26186194, 28514442, 33961781]; PCBP1 (IntAct/BioGRID) [PMID 30217970, 32296183]; PCBP2 (BioGRID) [PMID 34133714]; PCNP (BioGRID) [PMID 34133714]; PDIA3 (BioGRID) [PMID 34133714]; PEG10 (BioGRID) [PMID 34133714].
RBFOX2 interacts with PHB1 (BioGRID) [PMID 27025967]; PHF12 (BioGRID) [PMID 26841866]; PJA1 (BioGRID) [PMID 26186194]; PKN3 (IntAct/BioGRID) [PMID 32707033]; PLEKHA4 (BioGRID) [PMID 31091453]; PLEKHB1 (IntAct/BioGRID) [PMID 26186194, 28514442, 33961781]; PLEKHG4 (IntAct/BioGRID) [PMID 32203420]; PLEKHG6 (IntAct/BioGRID) [PMID 32203420]; PLK4 (IntAct) [PMID 26496610]; POLR3D (IntAct/BioGRID) [PMID 20211142]; PPIL4 (BioGRID) [PMID 34133714]; PRKAR1A (IntAct/BioGRID) [PMID 31980649]; PRKN (BioGRID) [PMID 35509820]; PRMT1 (BioGRID) [PMID 34728620]; PRMT5 (IntAct/BioGRID) [PMID 26186194, 28514442, 33961781]; PRPF19 (BioGRID) [PMID 34133714]; PRPF38B (BioGRID) [PMID 34133714]; PRRC2A (BioGRID) [PMID 26186194]; PRRC2B (BioGRID) [PMID 34133714]; PSKH2 (IntAct/BioGRID) [PMID 32707033]; PSMA3 (IntAct/BioGRID) [PMID 25416956]; PSMF1 (IntAct/BioGRID) [PMID 19060904, 27107012]; PTBP1 (IntAct/BioGRID) [PMID 22365833]; PTBP3 (IntAct) [PMID 22575643]; PUM1 (IntAct/BioGRID) [PMID 26186194, 28514442, 33961781].
RBFOX2 interacts with PUM2 (IntAct/BioGRID) [PMID 26186194, 28514442, 33961781]; PURB (BioGRID) [PMID 34133714]; QARS1 (BioGRID) [PMID 34133714]; QKI (IntAct/BioGRID/HPRD) [PMID 16713569, 22365833, 26186194, 28514442, 30217970, 33961781 and 1 more]; RBFOX1 (IntAct/BioGRID/HPRD) [PMID 16713569]; RBFOX3 (BioGRID) [PMID 29170129]; RBM12 (BioGRID) [PMID 34133714]; RBM17 (BioGRID) [PMID 34133714]; RBM22 (IntAct/BioGRID) [PMID 22365833]; RBM23 (IntAct/BioGRID) [PMID 22365833]; RBM38 (IntAct/BioGRID) [PMID 26186194, 28514442, 33961781]; RBM39 (BioGRID) [PMID 28302793]; RBM42 (IntAct/BioGRID) [PMID 22365833, 34133714]; RBMS1 (IntAct/BioGRID) [PMID 26186194, 28514442, 33961781]; RBMS2 (IntAct/BioGRID) [PMID 28514442]; RBPMS (IntAct/BioGRID/HPRD) [PMID 16189514, 26186194, 28514442, 30217970, 32296183, 33961781 and 1 more]; RBPMS2 (IntAct/BioGRID) [PMID 26186194, 28514442, 32296183, 33961781]; RC3H2 (BioGRID) [PMID 30209976]; RERE (IntAct/BioGRID/HPRD) [PMID 16713569]; RHOXF2 (IntAct/BioGRID/HPRD) [PMID 16189514, 20211142, 32296183]; RIGI (BioGRID) [PMID 32513696]; RIOK1 (IntAct/BioGRID) [PMID 26186194, 28514442, 33961781]; RNF8 (IntAct/BioGRID) [PMID 25416956, 32296183]; RPA1 (BioGRID) [PMID 24332808]; RPA2 (BioGRID) [PMID 24332808].
RBFOX2 interacts with RPA3 (BioGRID) [PMID 24332808]; RPL3 (BioGRID) [PMID 34133714]; RPL4 (BioGRID) [PMID 34133714]; RPN1 (BioGRID) [PMID 34133714]; RPS13 (BioGRID) [PMID 34133714]; RPS14 (BioGRID) [PMID 34133714]; RPS28 (BioGRID) [PMID 34133714]; RPS6KL1 (IntAct/BioGRID) [PMID 32707033]; SDHC (BioGRID) [PMID 34133714]; SF1 (BioGRID) [PMID 34133714]; SF3A1 (IntAct/BioGRID) [PMID 22365833]; SF3B3 (BioGRID) [PMID 34133714]; SF3B4 (BioGRID) [PMID 34133714]; SFXN2 (BioGRID) [PMID 33961781]; SH3GL3 (IntAct/BioGRID) [PMID 31980649]; SLC16A11 (IntAct) [PMID 28666119]; SLC25A15 (BioGRID) [PMID 33961781]; SMN1 (IntAct/BioGRID) [PMID 22365833]; SMN2 (IntAct/BioGRID) [PMID 22365833]; SNRNP40 (BioGRID) [PMID 37689310]; SNRPA (BioGRID) [PMID 34133714]; SNRPC (IntAct/BioGRID) [PMID 22365833, 34133714]; SNW1 (BioGRID) [PMID 34133714]; SOX2 (BioGRID) [PMID 34732716]; SPATS2L (BioGRID) [PMID 34133714].
RBFOX2 interacts with SPMIP9 (IntAct/BioGRID) [PMID 32296183]; SPOP (BioGRID) [PMID 28805822]; SPRTN (BioGRID) [PMID 33567341]; SRP68 (BioGRID) [PMID 34133714]; ST13 (BioGRID) [PMID 34133714]; SUPV3L1 (BioGRID) [PMID 34133714]; SURF6 (BioGRID) [PMID 34133714]; TBC1D32 (BioGRID) [PMID 32060556]; TIMM29 (IntAct/BioGRID) [PMID 26186194, 28514442, 33961781]; TNRC6A (BioGRID) [PMID 34133714]; TOLLIP (IntAct/BioGRID) [PMID 20936779]; TRIM25 (BioGRID) [PMID 29117863]; TRIM50 (BioGRID) [PMID 28431233]; TRIM67 (BioGRID) [PMID 36215168]; TRMT61A (IntAct/BioGRID) [PMID 26186194, 28514442, 33961781]; TSNAX (IntAct) [PMID 26496610]; TUBA1A (IntAct/BioGRID) [PMID 29568061]; U2AF2 (IntAct/BioGRID/HPRD) [PMID 17289029, 22365833]; UBAP2 (BioGRID) [PMID 26186194]; UBE2O (BioGRID) [PMID 36273042]; UBQLN2 (IntAct/BioGRID) [PMID 32296183]; UNK (BioGRID) [PMID 25737280]; UPF1 (BioGRID) [PMID 33961781]; VAC14 (IntAct/BioGRID) [PMID 25416956, 29892012]; VAV3 (BioGRID) [PMID 32203420].
RBFOX2 interacts with VCP (BioGRID) [PMID 23383273]; WNK1 (HPRD) [PMID 17289029]; XAB2 (HPRD) [PMID 17289029]; YTHDF1 (BioGRID) [PMID 34133714]; YTHDF3 (BioGRID) [PMID 34133714]; ZC3H10 (BioGRID) [PMID 34133714]; ZNF137P (BioGRID) [PMID 20211142].